Organism: Mus musculus
Source: miEAA, miRPathDB GO Biological process mature

microRNAs (6):
mmu-miR-1905, mmu-miR-1936, mmu-miR-34b-3p, mmu-miR-484, mmu-miR-490-3p, mmu-miR-501-5p

microRNA set: negative regulation of endopeptidase activity
